Organism: Homo sapiens
Source: miEAA, NPInter precursor

microRNAs (1):
- hsa-mir-196a-2

microRNA set: HMMR
